# Autosomal Dominant Osteopetrosis

Organism: Homo sapiens
Source: Harmonizome dataset DisGeNET Gene-Disease Associations
Set type: disease
Association: gene-disease associations curated from genetic association studies
Measurement: genetic association by data aggregation from genome-wide association and other genetic association studies

Genes (13):
BGLAP, TGFB1, CD14, FN1, ACP5, CLCN7, CYP19A1, TNFSF11, TNFRSF11B, IFNG, LRP5, ADO, TCIRG1

Link: https://www.disgenet.org/browser/0/1/0/C4272579
